otolith development
Mus musculus, Gene Ontology annotations

The process whose specific outcome is the progression of the otolith over time, from its formation to the mature structure.

Identifier: GO:0048840
Parent terms: is a animal gross anatomical part developmental process; part of inner ear development
Child terms with annotated genes: otolith morphogenesis (6); otolith mineralization (5)
Aspect: biological process
Evidence codes: IMP mutant phenotype

Genes annotated directly (7):
- Otop1 (otopetrin 1): involved in, IMP PMID:15109702
- Bloc1s5 (biogenesis of lysosomal organelles complex-1, subunit 5, muted): involved in, IMP PMID:15109702
- Atg5 (autophagy related 5): acts upstream of or within, IMP PMID:20577052
- Ap3d1 (adaptor-related protein complex 3, delta 1 subunit): involved in, IMP PMID:15109702
- Nox3 (NADPH oxidase 3): acts upstream of or within, IMP PMID:10491954
- Slc30a4 (solute carrier family 30 (zinc transporter), member 4): involved in, IMP PMID:15109702
- Bloc1s6 (biogenesis of lysosomal organelles complex-1, subunit 6, pallidin): involved in, IMP PMID:15109702

Further genes annotated to more specific terms (8):
- Atg4b (autophagy related 4B, cysteine peptidase)
- Atp2b2 (ATPase, Ca++ transporting, plasma membrane 2)
- Lrig1 (leucine-rich repeats and immunoglobulin-like domains 1)
- Lrig3 (leucine-rich repeats and immunoglobulin-like domains 3)
- Oc90 (otoconin 90)
- Otol1 (otolin 1)
- Slc44a4 (solute carrier family 44, member 4)
- Ttc39c (tetratricopeptide repeat domain 39C)
